Organism: Caenorhabditis elegans
Source: Gene Ontology annotations
Aspect: biological process
Evidence codes: IBA biological aspect of ancestor; IDA direct assay; IEA electronic annotation

Genes annotated directly (2):
- djr-1.1 (Glutathione-independent glyoxalase DJR-1.1): involved in, IDA PMID:22523093; IBA; IEA
- djr-1.2 (Glutathione-independent glyoxalase DJR-1.2): involved in, IDA PMID:22523093; IBA; IEA

GO term: glycolate biosynthetic process
The chemical reactions and pathways resulting in the formation of glycolate, the anion of hydroxyethanoic acid (glycolic acid).
Identifier: GO:0046295
Synonyms: glycolate anabolism; glycolate biosynthesis; glycolate formation; glycolate synthesis
Parent terms: is a glycolate metabolic process; is a primary alcohol biosynthetic process; is a monocarboxylic acid biosynthetic process
